negative regulation of cytokine-mediated signaling pathway (GO:0001960)
Homo sapiens, miEAA, GO Annotations mature

microRNAs (4):
hsa-miR-125a-5p, hsa-miR-21-5p, hsa-miR-29b-3p, hsa-miR-520c-3p
